Organism: Homo sapiens
Source: GTRD 20.06
Method: at least one ChIP-seq meta-cluster of the factor in the promoter, -1000 to +100 bp from the transcription start site

Bound genes (918):
ABCA17P ABCA3 ABCA5 ABCA7 ABCG4 AC003070.1 AC004839.2 AC005225.2 AC005779.1 AC005837.4 AC006058.3 AC009686.2 AC011243.1 AC015813.1 AC016876.3 AC022146.2 AC022509.4 AC022784.3 AC027601.3 AC027682.4 AC034102.3 AC084211.1 AC087521.3 AC090630.1 AC093620.1
AC105935.1 AC113398.2 AC116025.2 AC132872.2 AC243585.2 ACAD9 ACADSB ACIN1 ACP6 ACTB ACTMAP ACTN4 ADAMTS13 ADCK2 ADHFE1 AGBL3 AGPAT4 AGPAT5 AKAP8 AKR1D1 AL035701.1 AL049796.1 AL133245.1 AL139246.4 AL354824.1
AL355001.2 AL355607.1 AL360012.1 AL449423.1 AL513320.1 AL592431.1 AL627171.1 AL645608.2 ALDH1A2 ALDOA ALKBH3-AS1 ALKBH6 ALYREF ANAPC11 ANAPC2 ANKRA2 ANKRD13C ANKRD13C-DT ANKRD50 ANXA2R AOPEP AP005131.1 AP1G1 APBB3 APOO
ARAF ARHGAP24 ARHGAP27 ARHGAP33 ARHGEF37 ARID1A ARRDC1 ARRDC3 ARV1 ARVCF ASB6 ASCC1 ASNS ATG9B ATP5MC2 ATP5MC3 ATP5MK ATP5PD ATP8B3 ATXN1 ATXN7 B3GALNT2 B4GALT3 BAIAP3 BAP1
BAX BAZ2B BBS1 BCAP29 BCAR3 BCL2L12 BFSP1 BRINP2 BRWD1 BTN3A3 C10orf95-AS1 C1QL3 C1RL-AS1 C4orf50 C5orf22 C5orf47 C6orf118 C9 CAB39L CACNA1A CALM1 CAPN15 CAPN7 CAPS2 CASC2
CASTOR3P CAT CCDC159 CCDC167 CCDC169 CCDC169-SOHLH2 CCDC192 CCDC57 CCDC8 CCKBR CCL3-AS1 CCSAP CCT6B CD101-AS1 CD72 CDC14A CDC42SE1 CDH23 CDKN2A CDKN2B-AS1 CDR2 CDR2-DT CEBPB-AS1 CEBPG CENPE
CEP131 CEP55 CEP89 CFAP57 CFAP65 CFDP1 CFL2 CGA CHCHD3 CHD5 CHEK2 CHKB CHKB-CPT1B CHKB-DT CHMP6 CIAPIN1 CIBAR1 CIBAR1-DT CIDECP1 CIRSR CLDN14-AS1 CLDN3 CLDN6 CLIC1 CLPB
CMAS CNN3 COL6A4P1 COL9A3 COMMD3 COPS7A COQ5 COQ9 CORO1A CPEB4 CPNE7 CREB3L2 CREM CRISPLD1 CRYZL1 CS CSNK1A1 CSNK2B CXorf58 CXXC5 CYP2J2 CYP2S1 CZIB CZIB-DT DAB2
DACT1 DCDC2 DCLRE1B DCTD DCUN1D3 DENND4A DGKZ DHDDS DHRS13 DHRS4L1 DLGAP5 DLK2 DMD DNAJB12 DNAJB9 DNAJC25 DNAJC25-GNG10 DNAJC3 DNAJC3-DT DPH3 DRC8 DROSHA DSG1-AS1 DSN1 DST
DSTN DUSP14 DYNLT2B DYRK1A DYRK1B DZIP1L EBNA1BP2 EBP EDF1 EEF1A1 EEF1AKMT3 EEF2K EFCAB12 EFCAB14 EFCAB7 EFEMP2 EFNA3 EIF4G2 ELL ELOVL1 ELSPBP1 ENC1 ENDOG ENO3 ENSA
ENSG00000140650 ENSG00000141979 ENSG00000159216 ENSG00000174840 ENSG00000184012 ENSG00000188365 ENSG00000204055 ENSG00000214826 ENSG00000220804 ENSG00000223768 ENSG00000227014 ENSG00000228903 ENSG00000228909 ENSG00000228952 ENSG00000229666 ENSG00000229931 ENSG00000231170 ENSG00000231441 ENSG00000232065 ENSG00000235501 ENSG00000239523 ENSG00000245322 ENSG00000245958 ENSG00000248101 ENSG00000249069
ENSG00000249898 ENSG00000250629 ENSG00000250770 ENSG00000253227 ENSG00000254732 ENSG00000254929 ENSG00000255507 ENSG00000255568 ENSG00000257303 ENSG00000257327 ENSG00000258048 ENSG00000258101 ENSG00000258325 ENSG00000258665 ENSG00000259060 ENSG00000259404 ENSG00000259609 ENSG00000259827 ENSG00000260650 ENSG00000260729 ENSG00000261416 ENSG00000261717 ENSG00000261886 ENSG00000262322 ENSG00000262633
ENSG00000263020 ENSG00000263585 ENSG00000263917 ENSG00000267173 ENSG00000267188 ENSG00000267314 ENSG00000267740 ENSG00000269151 ENSG00000272647 ENSG00000272741 ENSG00000273004 ENSG00000273341 ENSG00000274775 ENSG00000275017 ENSG00000277142 ENSG00000277496 ENSG00000278982 ENSG00000279161 ENSG00000279422 ENSG00000279504 ENSG00000279689 ENSG00000280265 ENSG00000281348 EPB41 EPRS1
ERCC3 ERGIC1 ERI2 ETV5 EVI5 EVL F11R F12 FAAP24 FAM133GP FAM199X FANCD2 FBLL1 FBXL19 FBXL19-AS1 FBXO27 FBXW9 FERMT2 FHAD1 FLAD1 FLII FLNA FOXK2 FOXN1 FYTTD1
FZD3 GABARAPL1 GABPB2 GARNL3 GBA1 GBA2 GDI1 GDI2 GFAP GFI1 GGT1 GLI2 GMEB1 GNAI3 GNG12-AS1 GNL1 GOLGB1 GOLM1 GOSR2 GOT1 GOT1-DT GOT2 GPANK1 GPD1 GPHRB
GPR137B GPSM2 GRHL3 GRK6 GSAP GTF2H4 GTF2IP12 GTF2IP4 GTPBP3 GTPBP6 H2AC25 H2AC4 H6PD HACD2 HECW2 HES4 HEXA HEXA-AS1 HIF1A HINT2 HIP1R HIVEP3 HMCN1 HMG20A HMGB1
HNRNPD HNRNPF HNRNPR HOMER2 HOOK2 HOXA9 HOXC4 HSD17B1-AS1 HTD2 HTR3A HTR5A IFRD1 IFT140 IGDCC4 IGFBP3 IGFL4 IGLV6-57 IKBKB-DT IKZF5 IL6 ILF2 IRF3 ISCA1 ISG15 ISG20
ITFG2 ITFG2-AS1 ITGA9 ITGB3BP ITPR1 ITPRIP ITSN1 JAKMIP2 JMJD4 JUP KANK3 KANSL1 KAZALD1 KCNK1 KCNT1 KCTD2 KCTD7 KDM4B KIAA1217 KIF20B KIF22 KLHL20 KMT2D KRABD3 KYAT1
LASP1 LDB1 LDLR LETM2 LHFPL4 LIMA1 LIN54 LINC00957 LINC01010 LINC01089 LINC01551 LINC01569 LINC01607 LINC01690 LINC01778 LINC01972 LINC02366 LINC02453 LINC02614 LINC03100 LMBR1L LMO4 LOC101927572 LOC101928053 LOC105370792
LOC105371083 LOC124900414 LOC124901355 LOC338694 LOC646012 LPCAT4 LRP10 LRP6 LRRC10B LRRC24 LRRC37A5P LRRC49 LRRC8A LSMEM1 LSP1 LTBP3 LTBP4 LYPLA2 LYRM1 MACF1 MACROD1 MAD2L2 MAML1 MAP2K5 MAP3K12
MAP3K15 MAP4K1 MAP4K1-AS1 MARCHF6 MARCHF6-DT MAST4 MAX MBLAC1 MC1R MCC MCCC1 MCF2L MCFD2 MCM7 MCTS1 MDH1 MED26 MEGF10 MEPCE METTL1 METTL15 METTL9 MFN2 MGST1 MICA
MICU1 MIR194-1 MIR302D MIR367 MIR4488 MIR6853 MIR760 MIR7850 MMAB MPND MRM2 MRPL48 MST1R MT1X MTERF4 MTF2 MTG1 MTMR4 MTND3P13 MTND4LP24 MVK MYO3B-AS1 NABP1 NBPF19 NCAPG2
NCEH1 NDEL1 NDUFA11 NDUFA5 NEK2-DT NFKBIB NHERF1 NHLRC3 NID1 NMT1 NOAZFP NOP16 NR4A1 NT5DC3 NTAN1 NTN3 NUB1 NUDT18 NUFIP2 NUP43 NUP54 NUP93 NUP93-DT OAS2 ODAD1
OGT ORAI2 OSBPL3 OSBPL7 OSBPL8 OSR2 OTUB1 OTULINL OXGR1 OXNAD1 OXSR1 P4HA3-AS1 PADI2 PAK4 PAMR1 PARN PARP1 PARP6 PCGF6 PCSK4 PDCD11 PDCD2L PDE6B PDE7A PDE8A
PDGFRL PDZD2 PEAK1 PEMT PEX13 PFDN1 PFN1 PHB1 PHC3 PHF20 PHF7 PHLPP2 PIAS1 PIEZO2 PIGQ PIK3CA PILRA PIP4K2A PITPNM1 PITPNM2 PLA2G4E-AS1 PLAU PLD6 PLK3 PMEL
PMVK PNP PNPLA8 POLA2 POLB POLE3 POLR3C POP4 PPCDC PPHLN1 PPIEL PPP1R3B PPP2R5C PRELID3BP5 PRKCG PROSER1 PRPF18 PRPH PRPSAP2 PRR3 PRSS16 PSMA5 PSMB5 PSMD3 PTGES
PTGES3 PTPRF PURA PUS10 PXN PYGM QNG1 RAB11A RAB11FIP2 RAB5B RABEP2 RABGAP1L RAET1K RALGDS RAMAC RARS1 RASD2 RBPJ RCAN1 RCAN3 RDM1 REEP2 REEP6 REPS1 RFC1
RFFL RHOF RIBC1 RIC8A RIF1 RIMKLB RLF RMI2 RN7SKP276 RNA5SP433 RNASE11 RNF10 RNF103 RNF103-CHMP3 RNF115 RNF125 RNF13 RNF139 RNF139-DT RNF166 RNF19A RNU1-6P RNU11 RNU4-16P RNU4ATAC16P
RNU6-92P RNU7-179P RNY1 ROGDI RPA3 RPL15 RPL18 RPL27 RPL5 RPP14 RPS26 RPS6 RPS6KB1 RREB1 RUBCN RUSC1 RUSC1-AS1 RWDD1 SCAF4 SCAMP5 SCG3 SCGN SCN8A SCRN3 SDCBPP3
SDR39U1 SEC14L5 SEC24B SEC61A1 SEC61G SEC61G-DT SELENOH SEMA4B SEPTIN11 SEPTIN9 SEPTIN9-DT SH2B3 SIRT2 SKIDA1 SLC11A2 SLC12A2 SLC12A2-DT SLC16A6 SLC25A15 SLC25A23 SLC25A36 SLC25A37 SLC25A51 SLC30A10 SLC35A4
SLC36A1 SLC38A6 SLC46A3 SLC7A2 SLCO4A1 SMARCC2 SMC1A SMG5 SNAP47 SNAP91 SNHG7 SNORA10 SNORA14B SNORD21 SNRPA SOAT1 SOS1 SPAG1 SPECC1 SPHK2 SPMIP8 SPNS2 SPOP SPSB4 SQSTM1
SREBF1 SRRM2 SSBP1 ST6GALNAC6 STAP2 STAT2 STAT6 STX18 STX18-AS1 SUB1 SULT2B1 SV2C SYDE1 SYNJ2BP SYNJ2BP-COX16 SYNRG TADA1 TAF1 TARBP2 TARS2 TASOR2 TBC1D14 TBC1D16 TBCB TBCD
TBPL1 TBX3 TCEA1 TCHP TCTN1 TDRD7 TENT5C-DT TGILR THAP1 THAP10 THAP11 THAP5 TJAP1 TLCD2 TLCD3B TLK1 TLN1 TM2D1 TM4SF19-AS1 TM9SF4 TMEM101 TMEM170A TMEM186 TMEM218 TMEM79
TMEM97P1 TNC TNFSF13 TNRC6C TREX1 TRIB1 TRIM2 TRIM44 TRMO TRMT5 TSC22D4 TSLIG3C TSPAN12 TTC13 TTC33 TTF2 TTLL6 TUBA1C TUBD1 TUBG2 TUSC2 TVP23B UACA UBE2I UBE2O
UBE2Q1 UBE2V1 UBXN6 UGGT2 USPL1 UTP15 UTP6 UVRAG VARS1 VARS2 VMAC VPS13C VPS72 WDFY1 WDPCP WDR26 WDR55 WDR59 WDR62 WDR70 WEE2-AS1 WSCD1 XIAP YAF2 YAP1
YAP1-DT Y_RNA Z99572.1 ZBED8L ZBTB35 ZCCHC7 ZEB1 ZFHX2 ZFP1 ZFP30 ZFP64 ZFYVE16 ZKSCAN2 ZKSCAN8 ZMYM2 ZMYM4 ZMYM5 ZNF133 ZNF160 ZNF213-AS1 ZNF217 ZNF229 ZNF285 ZNF292 ZNF362
ZNF385A ZNF429 ZNF438 ZNF460 ZNF460-AS1 ZNF486 ZNF500 ZNF540 ZNF543 ZNF655 ZNF668 ZNF672 ZNF689 ZNF714 ZNF737 ZNF85 ZNF892 ZSCAN31

Factor: ZNF10 (zinc finger protein 10)
